apoptosis: increased (acetylsalicylic acid)
Saccharomyces cerevisiae S288C, Saccharomyces Genome Database phenotype annotations

Parent terms: is a apoptosis: increased

Genes whose perturbation gives this phenotype (1):
- SOD2 (superoxide dismutase SOD2): null, classical genetics, YPE medium PMID:14702403
